pronuclear envelope defective early emb
Caenorhabditis elegans, WormBase phenotype annotations

Any deficiency in the lipid bilayer, the equivalent of the nuclear envelope, that surrounds each pronucleus within gametes and within the early zygote after pronuclear reformation (Wormatlas).

Identifier: WBPhenotype:0001030
Parent terms: is a pronucleus centrosomes defective early emb

Genes whose perturbation gives this phenotype (9):
- baf-1 (Barrier-to-autointegration factor 1): (allele) WBPaper00028895; (RNAi) WBPaper00028895
- ima-2 (Importin subunit alpha-2): (RNAi) WBPaper00004402; (RNAi) WBPaper00004811
- lmn-1 (Lamin-1): (RNAi) WBPaper00004402; (RNAi) WBPaper00004811
- npp-11 (Nsp1_C domain-containing protein): (RNAi) WBPaper00004402; (RNAi) WBPaper00004811
- npp-6 (NUP160 middle TPR domain-containing protein): (RNAi) WBPaper00004402; (RNAi) WBPaper00004811
- npp-7 (RanBP2-type domain-containing protein): (RNAi) WBPaper00004402; (RNAi) WBPaper00004811
- ran-4 (putative nuclear transport factor 2): (RNAi) WBPaper00004402; (RNAi) WBPaper00004811
- vrk-1 (Serine/threonine-protein kinase VRK1): (RNAi) WBPaper00028895
- xpo-2 (Exportin-2;Exportin-2 C-terminal domain-containing protein): (RNAi) WBPaper00004402; (RNAi) WBPaper00004811
